Set: dorsal aorta development
Species: Homo sapiens
Database: Harmonizome dataset GO Biological Process Annotations 2023
Description: The progression of the dorsal aorta over time, from its initial formation to the mature structure. The dorsal aorta is a blood vessel in a single-pass circulatory system that carries oxygenated blood from the gills to the rest of the body. In a single-pass circulatory system blood passes once through the heart to supply the body once. (Gene Ontology, GO_0035907)
Link: http://amigo.geneontology.org/amigo/term/GO_0035907
Set type: biological process
Association: gene-biological process associations from curated gene annotations
Measurement: association by literature curation

Genes (7):
- ACVRL1 (activin A receptor like type 1)
- BMPR1A (bone morphogenetic protein receptor type 1A)
- DLL4 (delta like canonical Notch ligand 4)
- ENG (endoglin)
- HEY1 (hes related family bHLH transcription factor with YRPW motif 1)
- HEY2 (hes related family bHLH transcription factor with YRPW motif 2)
- RBPJ (recombination signal binding protein for immunoglobulin kappa J region)
